Organism: Homo sapiens
Source: miEAA, miRPathDB Reactome mature

microRNAs (2):
hsa-miR-145-5p, hsa-miR-4470

microRNA set: PTK6 promotes HIF1A stabilization
